# regulation of telomere maintenance via telomerase

Organism: Sus scrofa
Source: Gene Ontology annotations
Aspect: biological process
Evidence codes: IBA biological aspect of ancestor; IEA electronic annotation

Any process that modulates the frequency, rate or extent of the addition of telomeric repeats by telomerase.

Genes annotated directly (4):
- TNKS (tankyrase): involved in, IEA
- ATM (ATM serine/threonine kinase): involved in, IEA
- TERF2 (telomeric repeat binding factor 2): involved in, IBA; IEA
- POT1 (protection of telomeres 1): involved in, IBA; IEA

Further genes annotated to more specific terms (15):
HNRNPA1 CTC1 GNL3L DCP2 PARN TINF2 TEN1 TERF1 NAT10 STN1 ACD FBXO4 PIF1 LOC102165761 PTGES3

Identifier: GO:0032210
Parent terms: is a regulation of telomere maintenance via telomere lengthening; is a regulation of DNA biosynthetic process
Regulates: regulates telomere maintenance via telomerase
Child terms with annotated genes: negative regulation of telomere maintenance via telomerase (14); positive regulation of telomere maintenance via telomerase (7)
